Organism: Mus musculus
Source: miEAA, GO Annotations indirect mature

microRNAs (53):
- mmu-miR-466i-3p
- mmu-miR-210-3p
- mmu-miR-362-3p
- mmu-miR-15a-5p
- mmu-miR-19b-3p
- mmu-miR-466p-3p
- mmu-miR-140-3p
- mmu-miR-467f
- mmu-miR-24-3p
- mmu-let-7b-5p
- mmu-miR-667-3p
- mmu-miR-497b
- mmu-miR-140-5p
- mmu-miR-18b-5p
- mmu-miR-466m-3p
- mmu-miR-669c-3p
- mmu-miR-145a-5p
- mmu-miR-1197-3p
- mmu-miR-3968
- mmu-miR-342-3p
- mmu-miR-466q
- mmu-miR-541-5p
- mmu-miR-30a-5p
- mmu-miR-297a-5p
- mmu-miR-329-3p
- mmu-miR-466b-3p
- mmu-miR-5098
- mmu-miR-139-5p
- mmu-miR-23b-3p
- mmu-miR-7b-5p
- mmu-miR-340-5p
- mmu-miR-466f-3p
- mmu-miR-1b-5p
- mmu-miR-149-5p
- mmu-miR-503-5p
- mmu-miR-29b-3p
- mmu-miR-377-3p
- mmu-miR-27b-3p
- mmu-miR-27a-3p
- mmu-miR-1264-3p
- mmu-miR-301b-3p
- mmu-miR-98-5p
- mmu-miR-136-5p
- mmu-miR-324-3p
- mmu-miR-501-5p
- mmu-miR-18a-5p
- mmu-miR-17-5p
- mmu-miR-466c-3p
- mmu-miR-23b-5p
- mmu-miR-181a-5p
- mmu-miR-425-5p
- mmu-miR-122-5p
- mmu-miR-466o-3p

microRNA set: activin receptor signaling pathway (GO:0032924)
